Organism: Homo sapiens
Source: ChEA3 tissue library, skin
Content: genes co-expressed with the factor in samples of this tissue

Co-expressed genes (300):
RTBDN, TRBV5-4, FRMPD3, SNX22, IYD, SLAMF6, VENTX, LPO, TRIM73, SULT2A1, AGXT, FBXW12, KCTD19, DET1, OR51E2, CELP, ARHGAP42P5, CDC20B, DFFB, DNASE1L3, YWHAQP5, EXD1, ATP6V0D2, FTLP6, AP006285.1,
AP006285.2, CLEC3A, ATP5MGL, AC110926.4, CYP17A1, IAPP, TBC1D27P, EEF1A1P42, AC144530.1, PNLIPP1, ARSG, ZNF619, ABHD1, SPRTN, SETP1, RP11-347C12.3, PDCD6IPP2, FGD2, ZDHHC8BP, SLC12A3, CTC-360J11.7, NR1I3, EIF4A1P1, CLEC4C, OR7A17,
AC016712.1, IZUMO2, AC012454.4, LILRB1, LINC03042, OR4G2P, NDUFAB1P1, SLC52A1, TPT1P10, RP11-77H9.1, RP11-333E13.4, VENTXP4, FLJ42102, HNRNPA1P22, PDE1B, C6orf163, RP11-34P1.1, ADRA1A, PBOV1, CCDC62, SLC19A4P, NWD1, RP11-430H12.2, SPIB, RP11-483G21.3,
GSTT4, VSTM1, F2RL3, LRRC74BNL, OTUD6A, FRRS1L, MRPS17P1, KLF17, RP11-506B6.7, CTRC, EXOC3L2, SLC28A2, PLA2G2C, GP2, ZIM3, AC069213.4, RP11-15G8.1, TLR7, RPL9P16, TNFSF14, PTCHD1, RP11-111M22.2, CYP27C1, LILRA6, ARL11,
ACOXL, POLN, PRR27, SVOP, DNAJC5B, AL365202.1, DNAJA2, AKR7L, AC005176.2, LILRA2, OR10V3P, RP11-566K19.12, TLR10, TCF23, AC111200.2, TMEM266, CTD-2521M24.4, LRRC25, IZUMO1, NBPF14, RP11-586D19.1, LAIR1, WBP2NL, CTD-2501B8.1, CTSW,
SCN3B, PDXDC2P, GRM6, TMIGD2, C2orf92, NOS2P3, APOF, KLRK1, RP11-208P4.1, PRR23C, FADS6, ABCC13, SLC26A8, C2CD4A, AL354828.1, MAP4K1, RP11-99A14.1, RP11-434D12.1, CTB-167G5.6, MEFV, RP11-229P13.2, RP1-303A1.1, MYL10, TASL, LINC00933,
SCIMP, RSPH10B2, ZNF791, DACT3, YPEL1, LINC02694, CIROZ, NLRP12, LYL1, RP11-617J18.1, TERB1, MEI1, TTPA, NMUR1, FCSK, TAF1L, RP11-44F14.1, RP11-648O15.1, CYP3A43, RP11-567M21.3, RP11-153I24.5, RNF112, DMBT1L1, RP11-231P20.2, KRTAP9-6,
MTCO1P25, MYO18A, CFP, GDF5-AS1, AC104389.32, ACTG1P9, SMIM8, KCNE3, CFAP97D1, RP1-296G17.3, CTC-543D15.1, TVP23CP2, DIRAS2, PRSS40A, E2F3P2, AC011290.5, RP11-597G23.1, RP4-756H11.5, CCDC198, CABP4, FFAR4, ZNF169, CRTAM, KNG1, TMEM213,
RP11-480I12.9, C1orf174, MTND2P12, HSD17B2, MTND1P10, RASGRP3, CLNK, PDILT, OTOA, SLC30A2, RSU1P2, FCRL2, ZNF674, CYP1A2, MIOX, BNIP3P28, TVP23A, LRRC74B, DOCK8-AS1, NBPF17P, TRAV16, ENPP6, CTCFL, GUSBP2, CYP4F62P,
ACTG1P11, ACTG1P2, ZNF283, CD22, MTFMT, TMEM78, DHDDS, GOLGA6L22, ATP1A4, ONECUT3, MRLN, RP11-551L14.4, AMT, PDZD7, MKRN9P, RP11-169L17.3, RHBG, GPHRB, IGHVII-20-3, PGA3, RPS6P20, RP11-624J6.2, BCL2L15, HSD17B13, RP11-346I3.2,
VSIG1, FAM13A, TSLIG3C, SHC1P2, HAMP, RP11-339B9.1, KCNK3, SLC51A, ZNF345, RP11-420K10.1, TMEM145, ADAM29, HSPB9, OCEL1, XAGE5, FFAR2, RP11-175P13.3, RP11-809N15.3, RP11-1348G14.1, SLA2, FMO3, BIVM, GNG5P3, MAPT, CRX,
KLF2P4, CD33, PLEKHD1, CR1, MTND4P30, CNBD2, PTS, UNGP1, KCNA7, ZNF385C, STMND1, IL23R, IL12RB1, HCAR1, LY9, DBIL5P2, OR7E31P, NPFFR1, CDH7, RPL36AP41, RP11-390M11.1, ANKDD1A, TRAPPC2, SPN, PIWIL3

Transcription factor: ZNF683 (zinc finger protein 683)
